Organism: Macaca mulatta
Source: Gene Ontology annotations
Aspect: molecular function
Evidence codes: IEA electronic annotation

Genes annotated directly (2):
- AADAT (aminoadipate aminotransferase): enables, IEA
- KYAT3 (kynurenine aminotransferase 3): enables, IEA

GO term: L-kynurenine:glyoxylate transaminase activity
Catalysis of the reaction: L-kynurenine + glyoxylate = 4-(2-aminophenyl)-2,4-dioxobutanoate + glycine.
Identifier: GO:0047315
Synonyms: kynurenine-glyoxylate aminotransferase activity; kynurenine-glyoxylate transaminase activity
Parent terms: is a transaminase activity
